Gene set: pre-mRNA binding (GO:0036002)
Species: Danio rerio
Database: FishEnrichr library GO Molecular Function 2018
Set type: genes annotated to a Gene Ontology molecular function

Genes (15):
rbm24a u2af2b rbm41 u2af2a prpf39 slbp2 srsf6b zrsr2 prpf8 rnpc3 u2af1 snrpc rbm22 si:ch211-114c17 slbp
